# axonal fasciculation

Organism: Homo sapiens
Source: Harmonizome dataset GO Biological Process Annotations 2015
Set type: biological process

The collection of axons into a bundle of rods, known as a fascicle. (Gene Ontology, GO_0007413)

Genes (20):
- AMIGO1 (adhesion molecule with Ig like domain 1)
- CDK5R1 (cyclin dependent kinase 5 regulatory subunit 1)
- CELSR3 (cadherin EGF LAG seven-pass G-type receptor 3)
- CNR1 (cannabinoid receptor 1)
- CNTN2 (contactin 2)
- CNTN4 (contactin 4)
- CRTAC1 (cartilage acidic protein 1)
- EPHA3 (EPH receptor A3)
- EPHA4 (EPH receptor A4)
- EPHB2 (EPH receptor B2)
- EPHB3 (EPH receptor B3)
- FEZF2 (FEZ family zinc finger 2)
- MEGF8 (multiple EGF like domains 8)
- NCAM2 (neural cell adhesion molecule 2)
- NDN (necdin, MAGE family member)
- NRCAM (neuronal cell adhesion molecule)
- NRP1 (neuropilin 1)
- RTN4 (reticulon 4)
- SEMA3A (semaphorin 3A)
- SEMA5A (semaphorin 5A)

Link: http://amigo.geneontology.org/amigo/term/GO:0007413
